Organism: Homo sapiens
Source: Enrichr library Rare Diseases AutoRIF Gene Lists
Set type: genes associated with a disease
Resource: https://amp.pharm.mssm.edu/geneshot/

Genes (27):
ACE AGTR1 PAX2 ANG NPHP4 REN GDNF INVS HNF1B EGFR E2F6 FAH FAS PKHD1 BMP4 LTA CLC RET FTO NPHP1 AGT SCN1A TINAG AGTR2 HP
WNT4 UMOD

Set: Renal tubular dysgenesis
